ERN1 (Homo sapiens): relations recorded in MSigDB transcription factor motif sets

ERN1 has its expression controlled by AR; ESR1; NKX2-1; POU6F1; REL; RELA; REPIN1; RORA; TCF3; TFAP4; ZBTB18.